Organism: Caenorhabditis elegans
Source: WormEnrichr library GO Biological Process GeneRIF Predicted zscore
Set type: genes predicted for the term from their co-expression with genes already linked to it

Genes (199):
aagr-1, aagr-2, abhd-3.2, AC3.5, acl-7, acox-1.4, acs-1, acs-5, act-5, ads-1, adt-2, amt-4, apy-1, asb-2, asp-2, asp-3, asp-5, atic-1, atn-1, bas-1, bcat-1, bcf-1, bckd-1B, bgal-2, C01B10.3,
C05D12.3, C05D2.8, C06H5.6, C18A11.3, C18B2.5, C23H3.2, C26B9.5, C29F3.7, C31H5.6, C44H9.6, C45E5.1, C49A9.2, C49A9.3, cah-3, cept-1, cgr-1, clec-160, clec-56, clec-57, cnnm-2, cpr-5, cpz-2, csq-1, ctsa-2, ctsa-3.1,
daf-36, dct-6, del-6, dhcr-24, dhs-3, dpyd-1, dsc-4, ech-7, elo-2, elo-5, elo-6, ent-7, eppl-1, exc-15, F07A11.4, F09B12.3, F17C11.12, F21D5.3, F28H7.3, F32H5.1, F35C8.5, F38B6.4, F46H5.7, F56F10.1, F58G6.7,
far-8, fard-1, fshr-1, gas-1, gba-1, gcp-2.1, gcst-1, ges-1, gldc-1, glt-1, gly-5, got-1.2, gst-26, gst-27, gta-1, gtl-1, H43E16.1, haao-1, haf-4, haf-9, hpd-1, hpo-34, hrg-11.2, hrg-11.3, hrg-11.4,
idhg-2, ifb-1, inx-16, irg-7, irg-8, itr-1, itx-1, K04A8.1, K09G1.1, K12H4.7, kola-2, kola-5, lbp-6, ldp-1, lys-8, mans-2, math-26, mct-3, mct-4, mua-6, nep-17, nep-22, nhx-2, nkb-3, nrf-6,
nrfl-1, nspg-10, nspg-13, nspg-6, nspg-7.1, oat-1, oatr-1, pacs-1, papl-1, pcp-1, pcp-2, pcp-3, pcp-4, pept-1, pes-9, pfas-1, pgm-2, pgp-3, pho-1, pmp-1, pmt-2, pqn-22, ptr-14, ptr-21, ptr-24,
R07E3.1, R09F10.1, R09H10.5, R10H10.3, rhr-1, scav-1, slc-36.2, smp-2, spin-1, spl-1, sptl-1, sptl-2, sptl-3, srdh-1, strt-10, T05E12.6, T08B1.1, T10G3.3, T16G12.1, T19D12.1, T21C9.6, T28F3.8, tald-1, tba-4, tdo-2,
tmem-135, tre-3, tre-4, ucr-2.2, ugt-17, ugt-48, vha-11, vha-12, vha-16, vha-20, vha-4, vha-6, xdh-1, Y16B4A.2, Y32F6A.4, Y43C5A.2, Y49E10.18, Y54E10A.17, Y54F10AM.8, Y7A5A.1, zipt-13, zipt-2.1, ZK1320.3, ZK1321.4

Set: very long-chain fatty acid biosynthetic process (GO:0042761)
